Phenotype: dental mesenchyme
Species: Danio rerio
Database: ZFIN single-gene phenotypes, by affected structure or process
Description: Mesenchyme enclosed by dental organ.
Identifier: ZFA:0005139
Parent terms: is a anatomical entity; is a head mesenchyme; part of dental organ
Aspect: zebrafish anatomy

Genes whose perturbation gives this phenotype (1):
- clcn7 (Cl-/H+ antiporter 7): (absent) AB + MO1-clcn7 ZDB-PUB-190315-5
